Las1 complex
Xenopus tropicalis, Gene Ontology annotations

A four subunit complex, that comprises all the necessary RNA processing enzymes (endonuclease, polynucleotide kinase, and exonuclease) to mediate 'cistronic rRNA transcript ITS2 (internal transcribed spacer) cleavage' (GO:0000448).

Identifier: GO:0090730
Parent terms: is a endoribonuclease complex; is a protein kinase complex; is a exoribonuclease complex; part of cytosol
Aspect: cellular component
Evidence codes: IEA electronic annotation

Genes annotated directly (1):
- las1l (LAS1-like, ribosome biogenesis factor): part of, IEA
